microRNA set: GO0045719 negative regulation of glycogen biosynthetic process
Species: Homo sapiens
Database: miEAA, miRWalk GO mature

microRNAs (19):
- hsa-let-7b-5p
- hsa-let-7c-5p
- hsa-miR-130b-3p
- hsa-miR-149-5p
- hsa-miR-155-5p
- hsa-miR-16-5p
- hsa-miR-192-5p
- hsa-miR-215-5p
- hsa-miR-222-3p
- hsa-miR-26a-5p
- hsa-miR-26b-5p
- hsa-miR-335-5p
- hsa-miR-34a-5p
- hsa-miR-425-5p
- hsa-miR-590-3p
- hsa-miR-744-5p
- hsa-miR-877-3p
- hsa-miR-877-5p
- hsa-miR-92a-3p
